GO term: positive regulation of respiratory gaseous exchange
Species: Bos taurus
Database: Gene Ontology annotations
Description: Any process that activates or increases the frequency, rate or extent of respiratory gaseous exchange.
Identifier: GO:1903942
Synonyms: up regulation of respiratory gaseous exchange; up-regulation of respiratory gaseous exchange; upregulation of respiratory gaseous exchange
Parent terms: is a regulation of respiratory gaseous exchange; is a positive regulation of multicellular organismal process
Regulates: positively regulates respiratory gaseous exchange by respiratory system
Aspect: biological process
Evidence codes: IEA electronic annotation; ISS sequence or structural similarity

Genes annotated directly (4):
- GRP (gastrin releasing peptide): involved in, ISS
- GRPR (gastrin releasing peptide receptor): involved in, IEA
- NMB (neuromedin B): involved in, IEA; ISS
- NMBR (neuromedin B receptor): involved in, IEA
